protein localization to site of double-strand break
Schizosaccharomyces pombe, Gene Ontology annotations

Any process in which a protein is transported to, or maintained at, a region of a chromosome at which a DNA double-strand break has occurred.

Identifier: GO:1990166
Synonyms: protein localisation to site of double-strand break; protein localization to double-strand break site; protein localization to site of DSB
Parent terms: is a protein localization to chromosome
Aspect: biological process
Evidence codes: IBA biological aspect of ancestor

Genes annotated directly (1):
- uap2 (U2 snRNP-associated protein Uap2): involved in, IBA
